embryonic Malpighian tubule tip cell
Drosophila melanogaster, FlyBase phenotype annotations (phenotypic class, or the anatomical structure affected)

Tip cell of the embryonic Malpighian tubule. It persists throughout tubule elongation during stages 13-16 and contacts a specific target by the end of the process (Weavers and Skaer, 2013). It adopts a specialized morphology with the cell body projecting from the tubule tip on the end of a microtubule-enriched stalk (Weavers and Skaer, 2013). It can extend filopodia and lamellipodia to explore its environment and remains free of basement membrane (Weavers and Skaer, 2013).

Identifier: FBbt:00005643
Parent terms: is a embryonic specialized Malpighian tubule cell; is a Malpighian tubule tip cell; is a posterior ectoderm derivative

Genes whose perturbation gives this phenotype (1):
- numb (numb): numb<unspecified> PMID:11128986; numb<796> PMID:11128986
